Organism: Homo sapiens
Source: GenCC gene-disease validity submissions

Genes (1):
- GJC2 (gap junction protein gamma 2): supportive (autosomal dominant, Orphanet) PMID:20537300 PMID:29906362

Disease: GJC2-related late-onset primary lymphedema
Identifier: MONDO:0035472
